Factor: NCOA1 (nuclear receptor coactivator 1)
Species: Homo sapiens
Database: ChIP-Atlas target genes
Method: ChIP-seq peaks within 1 kb of the transcription start site, averaged over public experiments; at most 1,000 genes are listed

Genes ranked by mean peak score (1000):
NPAS4, MTRNR2L2, MTRNR2L8, XKR7, L1CAM, DECR1, RGPD2, RGPD1, TMEM70, TTYH2, CELSR3, SMOC1, NANOGP8, NFKBIA, TIPARP, HTR5A, IQSEC3, ZNF18, NME1-NME2, NME1, CDADC1, JPH4, ERN1, AP3S1, CHST3,
SLC39A3, TOP3B, DMAP1, ZFAND5, PDE4D, GREB1, HOXC5, SWT1, RPS7, PHF19, TXNIP, STX16, IPO4, CEBPG, BBS1, NDUFS7, DGLUCY, NDUFS3, KBTBD4, MRPS31, PEX3, ADAT2, EPHA10, DIPK1A, GSN,
BLMH, RAB9A, SMG8, THAP4, ZNF408, ARHGAP1, MED23, TRUB2, COQ4, SUPT7L, SLC4A1AP, GLRA1, PLEKHG2, NEBL, OGFRL1, GHRL, UBE3B, SSBP1, TXLNA, ZBTB38, MRPL44, UTP3, GSTCD, WASHC4, TMEM100,
TBPL1, WDR74, FRA10AC1, TOR1AIP1, CPLX2, WNT16, PDHA1, PIH1D2, NKAPD1, DRG2, PHF7, APOLD1, ALDOA, SF3A3, ZMPSTE24, TMEM91, ELL2, USP30, DCAF10, INTS12, PRRG2, NOSIP, BMS1, ITGB3BP, EFCAB7,
RGS19, OPRL1, KCTD3, IL17F, TRIP4, TNPO3, ZBTB4, POLR2A, TRMT1L, EYA4, RBBP5, CDK5RAP1, EDC3, GTF2H4, MTRNR2L9, CDKN1A, PHACTR4, URB2, TAF5L, RAB37, MTMR4, PCYT1A, SNAP25, EIF1AD, BANF1,
CYB5R4, HSPA12A, ENO4, TMEM129, TACC3, STX18, TUT1, NUF2, NUDCD1, SF3B6, FAM228B, MRPL40, HIRA, HNRNPA1L2, CNKSR3, ATP11B, NFIB, INSM2, SEC22B, WDR24, SNAP47, JMJD4, MRPS18C, HELQ, ZNF341,
GOLPH3, DUS1L, RNF115, POLR3C, MRPL21, IGHMBP2, PDK4, ZNF165, ZBTB45, SNX33, DERL1, GOLGA3, REXO4, MITD1, AURKAIP1, TMEM43, ADSS2, SOS1, NDUFB3, HYCC2, SLC19A2, INO80B, RNF139, TACO1, GTF2H2C_2,
BMPR1B, GTF2H2, CYTH1, WDR36, ADPRHL1, VPS13B, CCDC97, TMEM242, PSMF1, GTF2H2C, WDR75, ANO6, RPL37, SPIDR, SEC13, RBM28, PNMT, UPF1, MRPL16, ZDHHC6, VTI1A, EXOC6, IFT56, KLHL20, SLX9,
TF, PROP1, VPS25, DSTYK, CCN5, RRP15, MPHOSPH10, MCEE, AP3S2, B4GALT7, SCTR, HOXB3, CSTF2T, DCP1A, SELENOH, MTBP, MRPL13, WDR11, SCRN1, GPM6B, ZDHHC4, MANEAL, GAS2L1, NSA2, GFM2,
SLC39A11, DDR1, PEX6, CCAR2, SEC14L1, MRPL3, RAD51AP2, MYPN, PPIP5K2, GIN1, FZD1, MTIF2, NAT1, SPATC1L, YJU2, SLC33A1, PDE4A, S100P, NOP16, HIGD2A, DHX36, GIPC1, HMGB1, WDR83OS, WDR83,
DAAM1, PER1, SUN2, ZDHHC9, F13A1, RUVBL1, GTPBP2, MTR, EIF3F, BCL11A, MAD2L1BP, MICAL2, SELPLG, UPF2, ALG10B, VPS52, RPS18, USPL1, TRIM49D2, TRIM49D1, ISY1-RAB43, ISY1, ZSCAN22, AIG1, RFESD,
COPS7B, TMEM101, CAP2, LMNTD1, CAPN2, MSANTD2, MKRN2, COMMD2, MNAT1, SLC39A13, TATDN3, NSL1, MOSPD1, TVP23B, HECTD4, IFTAP, SLC24A1, INTS14, MKRN3, CUEDC1, LSG1, KRR1, TMSB10, NOL8, CENPP,
COA6, NOP14, GRK4, APPL2, AAR2, GTF3C3, RAD54L2, NUP107, NR1H2, FOXK1, TMEM222, TGIF1, RPS6KL1, SLC29A2, MOB1B, GNAL, NOL3, EDNRA, ALG10, TMEM41A, INTS5, UNK, DPY19L4, C1orf226, GALK2,
COPS2, FHL1, KIAA0319, EIF2D, RTEL1, ADAMTSL1, AQR, TDP2, ACOT13, USP11, ADAMTSL5, NHSL1, MRPL1, C4orf51, DDX1, CASP7, TBL1X, MLEC, COX20, CLASP2, PACSIN2, NR1H3, ACP2, SMG7, GBA1,
LAMC1, MND1, NMNAT1, LZIC, FAM227B, DTWD1, FKBP5, NSUN4, HDAC8, PEMT, RCOR3, TEFM, MAPK8IP2, RAB18, MVK, CDK12, DENND2B, ATP1A4, OTULINL, C17orf75, KCTD5, FAM222B, TMEM259, MAP1B, ZNF185,
UQCC6, AFF3, RTTN, SUGCT, MPLKIP, CNOT12, SERPINA6, ZPR1, CFAP298-TCP10L, CFAP298, LTN1, NAPEPLD, PPIL1, HOXB4, HLA-DQB1, THEM4, CSTPP1, BLM, MAN2C1, PKP2, TBC1D19, SNRPB, DCST2, DCST1, POLR2J3,
FNIP2, ANAPC5, FAM107B, JMJD1C, ZNF561, OSGEP, APEX1, TTC4, GTPBP3, COX16, COX7A2L, ARL14, PLEKHM3, SCAND1, BARHL1, HES4, SUPT3H, WHR1, DXO, CCNC, SYBU, GPR137, NME7, BLZF1, CHD9,
CPPED1, ZER1, CABLES2, TIMM9, KIAA0586, USP4, NDUFAF1, YIPF2, TIMM29, PPIL2, ARHGEF39, SYNRG, DNPEP, BIRC5, LMAN2, RFX1, LOC101928841, SERINC3, TMEM87A, NPC1, GANC, MAN2A2, SLC25A53, CYREN, FOXP2,
CDC25C, KLF5, VPS45, MAPRE3, ARHGAP40, UCKL1, ZBTB21, SCN8A, DDIT4, ZNF668, ZNF646, OTUD7B, MITF, SCRT1, NUP214, FRK, SIRT4, ESR1, NBR1, PPM1A, EXD2, NDUFC2-KCTD14, NDUFC2, FABP6, ZNF391,
RPL29, SACS, LPAR3, BANP, HSPE1-MOB4, HSPE1, HSPD1, EDC4, DNAI3, PGC, JOSD2, ATF6, RNF121, LOC100133315, REXO5, ERI2, UNKL, S1PR1, CAPN7, FAM53C, PRKCQ, MED18, ZSCAN26, RERE, MRO,
OPA1, POLR3B, RBM23, SAR1B, C21orf58, ERCC6L2, PUS10, PEX13, HPCA, ELSPBP1, CACHD1, STAT3, GRPEL2, PPIL3, NIF3L1, NFIA, C18orf21, PHB2, MTRNR2L10, PDCD6, ELL, POLR1H, TLE3, AHCY, ADGRF4,
ZNF784, B3GALNT2, SMAD4, PRPF39, CDC5L, TIGD1, EIF4E2, PIGL, PCID2, CUL4A, SSB, H4C3, METTL9, MRPS18B, ZNRF3, MRPL58, DNAJC24, DCDC1, GTF3C5, DNAJC25-GNG10, DNAJC25, NUP54, IGF1, MTOR, SENP1,
PFKM, CDK14, SLC6A19, SASH1, IP6K3, SENP8, MYO9A, ZCRB1, PPHLN1, IGFBP1, KIF22, BRF2, AASS, CPT2, HUS1, VILL, MME, SFXN5, CRKL, DNAJB12, SLF1, KIAA0825, ETFA, ZBTB7C, HK1,
OXSR1, USP45, MARCHF2, ANKDD1A, RNF43, DNAJB4, WDR45B, ZNF205, PSME3, VWA8, MRPL48, GEMIN7, PTMA, NUP153, TSSC4, DHX33, DAAM2, GDAP1, MTUS1, XK, DTHD1, MTHFD2L, MKS1, BCL2L13, VPS37B,
RRAS2, HOMER1, PRSS23, H4C8, MYOM2, HOXA4, ZNF791, ZNF490, NFKBIL1, ATP6V1G2, RFXANK, BORCS8, STOML2, GALNT18, CAMKK1, EXOSC4, MTMR9, LYZL6, OXA1L, GEMIN8, TSLIG3B, SNAI1, MEIG1, DST, FILIP1,
ARHGAP27, RPS20, H4C15, H4C14, SLC9B1, TMEM204, MECP2, SELENOS, C10orf88, EGFR, FUT5, ZNF624, POLR3E, NAGK, CLTC, MEF2A, FOSL2, NMT1, DCAKD, CPNE9, SLC25A4, GOT1, RARA, MTNR1A, AFF1,
ACTB, PDCD6IP, EGFLAM, NFE2, UQCC4, LAS1L, ZC3HC1, POLG, RNF223, ARID5B, AKAP1, ALKBH3, MED30, TEX10, C17orf58, CYSTM1, HSPA6, HDAC6, ACBD6, PAFAH2, DENR, NKAP, CPN2, HOMEZ, STX4,
GARIN5A, EMC10, SSBP2, STX8, SDHAF3, VCF1, ANKRD40, UBC, ACACA, TPD52L1, H1-3, DPP9, NFYC, ASB7, C1QBP, MTRF1, ASB9, NOL12, COPS4, VPS26C, CCDC171, HES1, RUNX1T1, CRHR2, ZNF461,
ZMIZ2, SEC11A, MAF1, WDPCP, PAK1, MDH1, SYPL1, NUDT5, CDC123, GGT5, TMA16, RPAP1, PIK3R3, NEDD4, ARHGAP17, KLHL36, ZNF547, TRAPPC2B, PPP1R11, RBMS3, ARHGAP29, NUDCD3, PRDX6, FBXO34, PSMD5,
ORMDL3, RABGAP1L, RALGAPA1, ZNF385B, CALD1, C14orf132, POMP, RBKS, BABAM2, SLFN14, PLEK2, CALM2, PHF3, TMEM69, CHCHD2, FEM1B, CTSH, APOL2, DLC1, TP53I3, PPP6R3, DICER1, TSPAN10, NPLOC4, MRPL39,
ZEB1, SUCLG1, SDE2, GSTO1, PAXBP1, DAGLA, MOCS1, SLC35A3, ZNF846, ZNF451, ZNF22, NCOA7, SYDE2, JRK, KIAA1586, ARID4A, SNRPD3, GUCD1, ME2, LOC389831, SIRT2, NFKBIB, SLC35E2A, NXPE3, CALHM5,
EMC4, ANKRD13B, LRRC57, HAUS2, IL1R1, FDXACB1, CFAP68, CCDC88C, SRCIN1, SPINK13, FEM1A, PSMD6, NOXA1, TCIRG1, HES3, CLPTM1, ACOT9, KLHL18, KIF9, TEDC1, CHPT1, RGS10, LNX1, RNF170, LOXL3,
DOK1, USP32, NACA, SREK1IP1, CWC27, TLE1, S100A13, TM7SF2, KLF7, BASP1, FANCD2, LUC7L2, SH2B1, HLA-DOB, IFT70A, CYTIP, CORO2A, WBP1L, HOXA6, GBP6, CST3, TRDMT1, RBPJ, SPECC1, CREM,
CPM, PHKA2, MICOS10-NBL1, MICOS10, TAGLN2, NSFL1C, HIGD1A, METTL1, EEF1AKMT3, KPNA3, TRIB1, HECA, TRMO, CFLAR, CCDC112, HEMK1, ATAT1, MFAP4, ZNF529, SH3GLB1, DHX8, MRPL24, CGGBP1, C3orf38, SUPT16H,
PRAME, SLC44A1, NAB2, SLC9A2, COQ7, CHRDL2, ABRACL, HNRNPH2, MRPL45, DNAJC2, CFL2, S100A2, ZNF57, SKIC2, NELFE, SLC38A11, TUFM, CWC25, TRIM2, ATP1B3, RSPH3, ARRB1, ACSF3, NFE2L2, TPRKB,
C16orf46, ADD3, RBFOX2, AGRP, HACD1, TMEM68, TGS1, SAMD4A, CARS1, SBF2, ZNF570, ZFP36L1, SMPDL3B, TPM2, TRAPPC9, HFE, MSMO1, ZNF770, MOCOS, KRT8, PAM, POT1, VMAC, NDUFA11, MTF2,
TXNDC9, EIF5B, NXT2, NCOA5, ATF3, OLFML2B, EP400, SUPV3L1, ZNF569, KDM3A, NKD1, ZSCAN9, RPS11, EPB41L1, TBC1D5, ARHGEF3, ILRUN, MBTPS2, ERAP2, BAD, AGK, ZNF687, YIPF3, POLR1C, TRIAP1,
BORCS5, ZNF335, QSER1, NOL4L, ANXA11, SNTB2, PRMT5, BHLHE40, PIK3R2, RNF6, ITPR1, PUM2, ZC3H14, PDE8A, EPRS1, ADPRM, ZNF579, SCNM1, LYSMD1, CMIP, BAIAP2, ZNF581, NUP42, ILF2, PSMG3,
TUBGCP6, UBA5, ACAD11, TMEM128, ANKHD1-EIF4EBP3, ANKHD1, RIIAD1, HERC5, DCLRE1B, AP4B1, TMEM256, IKBKG, FOXO4, DNAJB2, TRMU, WASHC2C, HOXA9, EFNA3, METTL25B, ISG20L2, TPD52L2, TBL3, PHYHD1, ACOT11, SEPTIN7,
SLC30A6, HHIPL1, UBQLN4, ITGAV, TUBGCP3, ZNF608, SLC17A9, SDCBP2, ZNF287, BCAS4, LCN9, C3orf86P, MAPK14, GAS6, SLC11A2, PRDM1, DDX18, LIN7A, TIGD6, HMGXB3, ARL5A, MCOLN3, NEK2, DGKH, RAB20
